Set: Hyperchloremia
Species: Homo sapiens
Database: Harmonizome dataset DisGeNET Gene-Disease Associations
Description: An abnormally increased chloride concentration in the blood. (Human Phenotype Ontology, HP_0011423)
Link: https://www.disgenet.org/browser/0/1/0/C0085679
Set type: disease
Association: gene-disease associations curated from genetic association studies
Measurement: genetic association by data aggregation from genome-wide association and other genetic association studies

Genes (11):
APCS, CNPY2, CUL3, KLHL3, MTAP, MYO5B, RAPGEF5, REN, SH2D1A, WNK1, WNK4
